# lung morphogenesis

Organism: Canis lupus familiaris
Source: Gene Ontology annotations
Aspect: biological process
Evidence codes: IEA electronic annotation

The process in which the anatomical structures of the lung are generated and organized.

Genes annotated directly (1):
- SOX11 (SRY-box transcription factor 11): involved in, IEA

Further genes annotated to more specific terms (3):
- BMP4 (bone morphogenetic protein 4)
- TBX2 (T-box transcription factor 2)
- CTSH (cathepsin H)

Identifier: GO:0060425
Parent terms: is a animal organ morphogenesis; part of lung development
Child terms with annotated genes: epithelial tube branching involved in lung morphogenesis (3)
